Compound: Calcipotriol
Species: Homo sapiens
Database: DSigDB
Evidence: approved drug, PubChem bioassay activity

Targets (8):
- NFE2L2 (NFE2 like bZIP transcription factor 2): Potency 2.6601 uM; Ratio Potency (uM) 3.75751 uM
- ESR1 (estrogen receptor 1): Potency 21.3138 uM; Ratio Potency (uM) 23.0141 uM
- NR1H4 (nuclear receptor subfamily 1 group H member 4): Potency 29.847 uM
- TP53 (tumor protein p53): Potency 29.8493 uM
- AR (androgen receptor): AR Potency (uM) 26.6032 uM; Potency 26.6032 uM
- HSPB1 (heat shock protein family B (small) member 1): Ratio Potency (uM) 33.4889 uM
- TDP1 (tyrosyl-DNA phosphodiesterase 1): Potency 23.715 uM; Potency 26.6086 uM
- VDR (vitamin D receptor): Ratio Potency (uM) 0.0237119 uM; Potency 13.3322 uM
